microRNA: mmu-miR-5098
Species: Mus musculus
Database: DIANA-TarBase v9

Targets supported by HITS-CLIP (118):
Ywhaz, Ptpra, Itch, Zfp367, Ginm1, Eif5a, Ptk2, Dhcr7, Trim44, Ptov1, Dmxl2, Slc6a8, E2f2, Imp4, Gcn1, Sra1, Abhd15, Gsk3b, Farp1, Id1, Myo18a, Frs2, Lrp6, Magt1, Dctn4,
Fntb, Rdx, Xkr8, Stox2, Dmd, Pura, Ccnk, Rnf185, Rtcb, Pzp2, Naa25, Cars2, Rad54l2, Hgd, Narf, Fhip2a, Slc38a2, Chmp4b, Sorbs3, Fndc3a, Mtf2, AU040320, Ppp3r1, Cebpb, Kpna4,
Idh3g, Ywhae, Hsd17b8, Acsl1, Mia3, Fchsd2, Ctdspl2, Nbeal2, Cep85l, Trip12, Arhgap35, Plekhm2, Oat, Sgms1, Dnaja2, Itsn2, Ets2, Cox5a, Arid5b, Cstf3, Sdhaf4, Slc27a5, Dock5, Cry2, Atrn,
Erbb3, Fuca2, Plpp3, Cbfb, Wdr48, Mkln1, Reln, Shpk, Icam4, Aass, Retreg3, Lpin2, Etfdh, Itgb1, Gnas, Camk2d, Zmat3, Fmo5, Hivep1, Rab5if, Dmac2l, Nfx1, Sf3b2, Acss2, Ranbp2,
Nr1d1, Chp1, Enpp1, AC115631.1, Slc49a4, Acot4, Ipo7, Rnf220, Dag1, Klf6, Fn1, Hnrnpl, Ssr3, Mt2, Cxadr, Tnrc6b, Ivns1abp, Cand1
